# contractile fiber

Organism: Homo sapiens
Source: Harmonizome dataset GO Cellular Component Annotations 2015
Set type: cellular component

Fibers, composed of actin, myosin, and associated proteins, found in cells of smooth or striated muscle. (Gene Ontology, GO_0043292)

Genes (32):
- ABLIM2 (actin binding LIM protein family member 2)
- ACTA2 (actin alpha 2, smooth muscle)
- ACTG1 (actin gamma 1)
- ANKRD23 (ankyrin repeat domain 23)
- ARHGEF25 (Rho guanine nucleotide exchange factor 25)
- CALD1 (caldesmon 1)
- CAPN3 (calpain 3)
- CDK5R1 (cyclin dependent kinase 5 regulatory subunit 1)
- DEK (DEK proto-oncogene)
- GJA1 (gap junction protein alpha 1)
- IDO1 (indoleamine 2,3-dioxygenase 1)
- KCNJ8 (potassium inwardly rectifying channel subfamily J member 8)
- MYBPC1 (myosin binding protein C1)
- MYH11 (myosin heavy chain 11)
- MYH13 (myosin heavy chain 13)
- MYH15 (myosin heavy chain 15)
- MYH2 (myosin heavy chain 2)
- MYH4 (myosin heavy chain 4)
- MYH6 (myosin heavy chain 6)
- MYL1 (myosin light chain 1)
- MYL2 (myosin light chain 2)
- MYOD1 (myogenic differentiation 1)
- NPNT (nephronectin)
- OBSCN (obscurin, cytoskeletal calmodulin and titin-interacting RhoGEF)
- PDE4D (phosphodiesterase 4D)
- PDE4DIP (phosphodiesterase 4D interacting protein)
- PPP1R12A (protein phosphatase 1 regulatory subunit 12A)
- PSMA6 (proteasome 20S subunit alpha 6)
- SCO1 (synthesis of cytochrome C oxidase 1)
- SCO2 (synthesis of cytochrome C oxidase 2)
- TWF1 (twinfilin actin binding protein 1)
- TWF2 (twinfilin actin binding protein 2)

Link: http://amigo.geneontology.org/amigo/term/GO:0043292
